Organism: Homo sapiens
Source: Rat Genome Database disease ontology annotations
Evidence codes: IAGP association of genotype and phenotype

Genes annotated directly (1):
- ZPBP2 (zona pellucida binding protein 2): IAGP PMID:21985515

Disease: adult-onset asthma
This is a disease of chronic asthma in which severity is associated with increased IgE, elevated FeNO, eosinophilia, obesity, smoking, and low socioeconomic status. Also, adult asthma is known for its female predominance, uncommon remission, and unusual mortality.
Identifier: DOID:9009397
Parent terms: is a chronic asthma
